Organism: Xenopus laevis
Source: Alliance of Genome Resources disease annotations
Evidence codes: IEA electronic annotation

Associated genes (2):
- tecta.L (tectorin alpha gene 1 L homeolog): implicated via orthology, IEA based on TECTA (Hsa)
- tecta.S (tectorin alpha gene 1 S homeolog): implicated via orthology, IEA based on TECTA (Hsa)

Disease: autosomal recessive nonsyndromic deafness 21
An autosomal recessive nonsyndromic deafness that is characterized by prelingual onset with severe to profound, stable hearing loss and has material basis in mutation in the TECTA gene on chromosome 11q23.3.
Identifier: DOID:0110479
Synonyms: autosomal recessive deafness 21; autosomal recessive nonsyndromic hearing loss 21; DEAFNESS, NEUROSENSORY AUTOSOMAL RECESSIVE 21; DFNB21
Parent terms: is a autosomal recessive nonsyndromic deafness
